Rheumatic Heart Disease
Homo sapiens, Harmonizome dataset DisGeNET Gene-Disease Associations

A heart valve disease that is characterized by repeated inflammation with fibrinous repair. The cardinal anatomic changes of the valve include leaflet thickening, commissural fusion, and shortening and thickening of the tendinous cords.It is caused by an autoimmune reaction to Group A beta-hemolytic streptococci (GAS) that results in valvular damage. (Human Disease Ontology, DOID_0050827)

Link: https://www.disgenet.org/browser/0/1/0/C0035439
Set type: disease
Association: gene-disease associations curated from genetic association studies
Measurement: genetic association by data aggregation from genome-wide association and other genetic association studies

Genes (98):
- ABO (ABO, alpha 1-3-N-acetylgalactosaminyltransferase and alpha 1-3-galactosyltransferase)
- ACACA (acetyl-CoA carboxylase alpha)
- ACE (angiotensin I converting enzyme)
- ACTN2 (actinin alpha 2)
- BGN (biglycan)
- BMI1 (BMI1 proto-oncogene, polycomb ring finger)
- BMS1 (BMS1 ribosome biogenesis factor)
- C4A (complement C4A (Chido/Rodgers blood group))
- C4B (complement C4B (Chido/Rodgers blood group))
- C4B_2 (complement component 4B (Chido/Rodgers blood group), copy 2)
- C5 (complement C5)
- CA2 (carbonic anhydrase 2)
- CARTPT (CART prepropeptide)
- CCN2 (cellular communication network factor 2)
- CDKN2A (cyclin dependent kinase inhibitor 2A)
- CRP (C-reactive protein)
- CTLA4 (cytotoxic T-lymphocyte associated protein 4)
- DUSP1 (dual specificity phosphatase 1)
- FCN1 (ficolin 1)
- FCN2 (ficolin 2)
- GALNS (galactosamine (N-acetyl)-6-sulfatase)
- GAPDH (glyceraldehyde-3-phosphate dehydrogenase)
- GAST (gastrin)
- GDNF (glial cell derived neurotrophic factor)
- GH1 (growth hormone 1)
- GJA5 (gap junction protein alpha 5)
- GPI (glucose-6-phosphate isomerase)
- HGF (hepatocyte growth factor)
- HLA-A (major histocompatibility complex, class I, A)
- HLA-B (major histocompatibility complex, class I, B)
- HLA-DQA1 (major histocompatibility complex, class II, DQ alpha 1)
- HLA-DQA2 (major histocompatibility complex, class II, DQ alpha 2)
- HLA-DQB1 (major histocompatibility complex, class II, DQ beta 1)
- HLA-DRB1 (major histocompatibility complex, class II, DR beta 1)
- HLA-DRB3 (major histocompatibility complex, class II, DR beta 3)
- HSPA14 (heat shock protein family A (Hsp70) member 14)
- HSPD1 (heat shock protein family D (Hsp60) member 1)
- IFNG (interferon gamma)
- IGF1 (insulin like growth factor 1)
- IGFBP3 (insulin like growth factor binding protein 3)
- IL10 (interleukin 10)
- IL17A (interleukin 17A)
- IL17F (interleukin 17F)
- IL1A (interleukin 1 alpha)
- IL1B (interleukin 1 beta)
- IL1R1 (interleukin 1 receptor type 1)
- IL1RN (interleukin 1 receptor antagonist)
- IL21 (interleukin 21)
- IL22 (interleukin 22)
- IL23R (interleukin 23 receptor)
- IL4 (interleukin 4)
- IL6 (interleukin 6)
- IRF4 (interferon regulatory factor 4)
- ITGA2 (integrin subunit alpha 2)
- KCNA5 (potassium voltage-gated channel subfamily A member 5)
- KIT (KIT proto-oncogene, receptor tyrosine kinase)
- LAIR2 (leukocyte associated immunoglobulin like receptor 2)
- LUM (lumican)
- MAPK14 (mitogen-activated protein kinase 14)
- MASP2 (MBL associated serine protease 2)
- MBL2 (mannose binding lectin 2)
- MEFV (MEFV innate immunity regulator, pyrin)
- MGA (MAX dimerization protein MGA)
- MMP1 (matrix metallopeptidase 1)
- MMP12 (matrix metallopeptidase 12)
- MMP3 (matrix metallopeptidase 3)
- MMP9 (matrix metallopeptidase 9)
- MTHFR (methylenetetrahydrofolate reductase)
- MYOM2 (myomesin 2)
- NOS3 (nitric oxide synthase 3)
- NPPB (natriuretic peptide B)
- PAGR1 (PAXIP1 associated glutamate rich protein 1)
- PGM1 (phosphoglucomutase 1)
- PGPEP1 (pyroglutamyl-peptidase I)
- PRPF40A (pre-mRNA processing factor 40A)
- PTPN22 (protein tyrosine phosphatase non-receptor type 22)
- RBM45 (RNA binding motif protein 45)
- RHCE (Rh blood group CcEe antigens)
- RHD (Rh blood group D antigen)
- S1PR1 (sphingosine-1-phosphate receptor 1)
- SLC25A20 (solute carrier family 25 member 20)
- SMARCA4 (SWI/SNF related BAF chromatin remodeling complex subunit ATPase 4)
- SNAI1 (snail family transcriptional repressor 1)
- SOAT1 (sterol O-acyltransferase 1)
- STAT3 (signal transducer and activator of transcription 3)
- STAT5B (signal transducer and activator of transcription 5B)
- TGFB1 (transforming growth factor beta 1)
- TLR2 (toll like receptor 2)
- TLR4 (toll like receptor 4)
- TLR5 (toll like receptor 5)
- TNC (tenascin C)
- TNF (tumor necrosis factor)
- TNFAIP3 (TNF alpha induced protein 3)
- TRAF1 (TNF receptor associated factor 1)
- TRPM6 (transient receptor potential cation channel subfamily M member 6)
- USP4 (ubiquitin specific peptidase 4)
- VIM (vimentin)
- WDR11 (WD repeat domain 11)
